Organism: Homo sapiens
Source: Harmonizome dataset HMDB Metabolites of Enzymes
Set type: metabolite
Association: protein-metabolite associations by manual literature curation
Measurement: association by literature curation

Genes (34):
MOGAT3, CES1, LIPC, MOGAT2, DGAT1, CEL, CPT1A, PNLIPRP1, APOB, APOC3, PNLIP, DGAT2, APOA1, PNPLA3, LIPA, LIPG, MTTP, CD36, APOE, PNPLA4, PNLIPRP2, LIPE, LPL, MGLL, P4HB,
MOGAT1, LIPF, CPT2, APOA4, PLB1, CPT1B, SLC27A1, APOA5, CETP

Set: TG(18:0/22:2(13Z,16Z)/22:4(7Z,10Z,13Z,16Z))
Link: http://www.hmdb.ca/metabolites/HMDB45226
